Organism: Homo sapiens
Source: DGIdb

Targets (5):
- CYP2C19 (cytochrome P450 family 2 subfamily C member 19): DTC
- CYP1A2 (cytochrome P450 family 1 subfamily A member 2): DTC
- CYP2C9 (cytochrome P450 family 2 subfamily C member 9): DTC
- EHMT2 (euchromatic histone lysine methyltransferase 2): DTC
- USP1 (ubiquitin specific peptidase 1): DTC

Compound: BRILLIANT GREEN OXALATE
